Phobia, Social
Homo sapiens, DisGeNET, all sources

UMLS: C0031572
Class: Mental or Behavioral Dysfunction

Score below 0.1, mostly text-mined (32):
OPN1SW, SLC6A4, DRD2, FMR1, GAD1, OXTR, RGS2, SLC6A3, BMAL2, ALAD, BDNF, CRHR1, CRP, GDNF, HTR1A, MAOA, MVD, PSAP, TSPAN31, SET, SLC6A2, SMS, TBX4, SEPHS1, PDSS1,
NANS, SLC2A9, MANEA, TPH2, DYNLL2, FMR1-IT1, LOC110806262
